Organism: Rattus norvegicus
Source: Rat Genome Database disease ontology annotations
Evidence codes: ISO sequence orthology

Genes annotated directly (1):
- Pkd1l1 (polycystin 1 like 1, transient receptor potential channel interacting): ISO from OMIM; ISO from ClinVar PMID:25741868

Disease: visceral heterotaxy 8
A visceral heterotaxy that is characterized by visceral situs inversus associated with complex congenital heart malformations caused by defects in the normal left-right asymmetric positioning of internal organs and that has material basis in homozygous or compound heterozygous mutation in the PKD1L1 gene on chromosome 7p12.
Identifier: DOID:0051022
Synonyms: HTX8; Visceral Heterotaxy 8, Autosomal
Parent terms: is a autosomal recessive disease; is a Visceroatrial Heterotaxy, Autosomal Recessive
